Organism: Mus musculus
Source: miEAA, miRBase Seed family mature

microRNAs (2):
mmu-miR-3064-5p, mmu-miR-3085-3p

microRNA set: CUGGCUG
